Organism: Rattus norvegicus
Source: Institute of Bioinformatics, Enrichment Map gene sets
Note: members projected from human orthologs

Genes (32):
- Erbb3 (erb-b2 receptor tyrosine kinase 3)
- Pla2g4a (phospholipase A2 group 4A)
- Stat6 (signal transducer and activator of transcription 6)
- Ifnar1 (interferon alpha and beta receptor subunit 1)
- Rps6ka5 (ribosomal protein S6 kinase A5)
- Irs1 (insulin receptor substrate 1)
- Eif4b (eukaryotic translation initiation factor 4B)
- Stat5b (signal transducer and activator of transcription 5B)
- Akt1 (AKT serine/threonine kinase 1)
- Stat1 (signal transducer and activator of transcription 1)
- Eif4ebp1 (eukaryotic translation initiation factor 4E binding protein 1)
- Stat5a (signal transducer and activator of transcription 5A)
- Mtor (mechanistic target of rapamycin kinase)
- Zap70 (zeta chain of T cell receptor associated protein kinase 70)
- Stat4 (signal transducer and activator of transcription 4)
- Nfkbia (NFKB inhibitor alpha)
- Arhgap30 (Rho GTPase activating protein 30)
- Map2k3 (mitogen activated protein kinase kinase 3)
- Crkl (CRK like proto-oncogene, adaptor protein)
- Crk (CRK proto-oncogene, adaptor protein)
- Stat2 (signal transducer and activator of transcription 2)
- Irs2 (insulin receptor substrate 2)
- Vav1 (vav guanine nucleotide exchange factor 1)
- Prkcq (protein kinase C, theta)
- Prkcd (protein kinase C, delta)
- Stat3 (signal transducer and activator of transcription 3)
- Map2k4 (mitogen activated protein kinase kinase 4)
- Map2k6 (mitogen-activated protein kinase kinase 6)
- Cbl (Cbl proto-oncogene)
- Jak1 (Janus kinase 1)
- Rps6 (ribosomal protein S6)
- Foxo1 (forkhead box O1)

Pathway: IFN-alpha
